Gene set: Sensorineural Hearing Loss (disorder)
Species: Homo sapiens
Database: Enrichr library DisGeNET
Set type: genes associated with a disease
Resource: https://www.disgenet.org

Genes (470):
GJB1, COQ6, STRC, TACO1, MAP3K7, KCNQ4, COL11A1, NDUFB9, ATP6AP1, VHL, RPL10, AK2, GRHL2, BCOR, NAGA, CLCNKA, RAB23, SEMA4A, SDHD, MYO7A, ATP2B2, YAP1, SOD2, BDNF, TPRN,
COX14, PDE6B, SERPINB6, CHN1, MYO1C, EYA4, MT-ND6, CERKL, CLRN1, SLC17A8, GATA3, ATP1A3, FSCN2, NFKB1, LAMC2, HARS2, NDUFAF3, COX15, GJB3, PTPN22, SUCLA2, TECTA, RAP1A, PTGDS, EYS,
NDUFS2, HSD17B10, SLC4A11, TFAP2A, PDZD7, MYO1A, TMEM126B, COL25A1, ESPN, F5, ARL6, ERCC4, CHD7, COL9A2, MBTPS2, RHO, PEX6, USH1G, MARS2, MT-TL1, ATP6V1B2, DGUOK, FLNB, NRL, PEX16,
PEX5, PJVK, OSBPL2, MT-TN, MT-CO3, KITLG, UBR1, AMMECR1, PTPN11, DCAF17, RPGR, PEX3, PCARE, IDUA, COCH, DNMT1, AQP2, TULP1, KCNE1, DNAJC3, RDH12, PHYH, RBP3, CLIC5, NDUFS8,
CASK, CLCNKB, GJC2, OTOGL, BTD, BRAF, CLIP2, CSF2, SURF1, DCHS1, GUCY2D, ACTB, AKR1A1, GJB2, NDUFAF6, DUX4, ILDR1, TMIE, SLC6A8, FGFR3, COX20, ATP12A, XPA, S1PR2, ARHGEF18,
FOXI1, MT-TQ, PRPF6, GUCA1B, GTF2IRD1, USH2A, FLNA, NR4A2, RLBP1, SBF2, MAK, BAZ1B, MEOX1, PRDM5, RAD21, COL4A5, SMCHD1, NDUFA12, NDUFS3, KCNQ1, CRB1, ACTG1, MAP2K1, LRP4, THRB,
IARS2, ZNF513, CISD2, TMC1, CLDN14, TOPORS, TRS-AGA2-3, SLC52A3, FADD, PRPF3, MPZ, EFNB1, EDNRB, MT-TS1, HGSNAT, MLXIPL, NIPBL, CFAP418, PAX2, SLC52A2, ATP4A, COL2A1, SLC7A14, MAF, ATP6V1B1,
TTC8, EPHA2, GDF5, OPA1, MIR96, SLC26A5, SLC29A3, SLC19A2, UVRAG, NDUFB3, COL4A4, SETD5, IDH3B, ARID1B, NDUFA11, MITF, PEX1, FAS, MYH6, ERCC8, REEP6, PET100, SIX1, TIMM8A, DIABLO,
COA7, TK2, RP1, MAFB, CD151, NDUFV2, CKAP4, NDUFS4, IGF1, RP9, HDAC8, COA8, PRPH2, TIMMDC1, MYO15A, NDP, TSPEAR, POLD1, IFT140, RAF1, MERTK, NEK2, MT-TF, MAP3K20, NDUFA1,
LHFPL5, ESRRB, TUB, GATA2, BTK, RRM2B, SMC1A, NOG, MED12, NDUFAF2, COL9A1, NDUFS1, WFS1, GJB6, DMP1, HLA-DRB1, OGDH, TNFRSF11B, IMMT, BCS1L, PDE6A, DLX5, ZNF469, PMP22, ERCC6,
ARHGDIA, FGF3, RFT1, NDUFAF4, TBL2, RPE65, MT-TK, IFT172, POMGNT1, CEP250, HOXA1, IGBP1, COX10, KLHL7, MT-TI, NDUFV1, ATP1A1, PEX19, BEST1, DDB2, GIPC3, FOXRED1, KDM6A, FOXC1, ZMPSTE24,
HLA-DQB1, PRPF31, SERAC1, CDHR1, GMPPB, HOXA11, HOXB1, AHI1, SPTLC1, DCDC2, TWNK, ACY1, RPS6KA3, OTOF, NLRP3, SCAPER, SNAP29, PTDSS1, BBS2, SAG, OFD1, LRP5, NDUFA9, SUMF1, SLC26A4,
NF2, PRCD, PNPLA6, ERCC1, VPS13B, SPATA7, SERGEF, PEX11B, PRPF8, LIMK1, CDH23, CEP78, KMT2A, COX6B1, PEX13, KCNJ10, ERCC5, LRP2, EYA1, TMPRSS3, ATRX, SCO1, AARS1, NOS3, CAT,
NDUFS6, SOX2, DNAH8, RP2, ATP1B1, TBX22, MT-CO2, CA4, PAX3, FGFR1, COL4A3, TYR, PEX12, FKBP14, ROM1, RGR, LMNA, ADGRV1, MT-ND5, AIFM1, TYMP, NDUFAF5, SNAI2, CIB2, NDUFA10,
AFG2A, MT-TH, IRX5, MYH2, PCDH15, NDUFS7, CLPP, ARL2BP, PDGFRB, LMX1B, TP63, NEU1, ERCC3, FAM161A, PEX7, SLITRK6, ABHD12, MYH9, COL11A2, WHRN, PEX2, ABHD5, PEX10, HARS1, NDUFA2,
SOST, SALL4, XYLT2, MT-TW, NDUFAF1, ACOX1, PRPS1, IMPG2, SIX6, MT-ND1, SDHA, MT-TE, ZNF408, ELN, FAT4, POLG, SNRNP200, NR2E3, ENPP1, COA5, LRAT, DHDDS, RFC2, EDN3, GTF2I,
SLC12A2, XPC, CCBE1, CNGB1, LHX3, GFER, GALE, KMT2D, DFNB20, BCAP31, CRX, ABCD1, FRG1, NLRP12, GPSM2, ERCC2, DIAPH1, CD164, IMPDH1, PGM3, TBL1Y, PEX26, COL9A3, OTOA, MOGS,
TRPV3, DIAPH3, MYO1F, CNGA1, AGBL5, MPZL2, PROM1, PTRH2, NUBPL, MGAT2, CATSPER2, MYO6, FTO, DFNB40, TRPV4, KIZ, CCDC50, GH1, FASTKD2, ABCA4, PDE6G, MAN2B1, TBL1X, HSD17B4, CRYM,
SMC3, ATP6V0A4, USH1C, LONP1, PCNT, MTHFR, COQ2, SOX10, MT-TP, MT-CO1, MT-ND4, PEX14, PRPF4, RAP1B, DAB1, ACVR1, PIK3R1, NLRC4, MT-TS2, BSND
